# BORC complex

Organism: Bos taurus
Source: Gene Ontology annotations
Aspect: cellular component
Evidence codes: IBA biological aspect of ancestor; IEA electronic annotation; ISS sequence or structural similarity

A protein complex that is involved in positioning of the lysosome within the cytoplasm and which is composed of BLOC1S1, BLOC1S2, BORCS5, BORCS6, BORCS7, BORCS8, KXD1 and SNAPIN. The BORC complex recruits ARL8 at the cytosolic face of lysosomes and couples them to microtubule plus-end-directed kinesin motors.

Genes annotated directly (8):
- BORCS5 (BLOC-1 related complex subunit 5): part of, ISS; IBA
- BORCS6 (BLOC-1 related complex subunit 6): part of, ISS; IBA
- KXD1 (KxDL motif containing 1): part of, ISS; IBA
- LOC101904595 (kxDL motif-containing protein 1-like): part of, IBA
- BLOC1S2 (biogenesis of lysosomal organelles complex 1 subunit 2): part of, IBA; IEA
- SNAPIN (SNAP associated protein): part of, IEA
- BORCS7 (BLOC-1 related complex subunit 7): part of, IEA; ISS; IBA
- BLOC1S1 (biogenesis of lysosomal organelles complex 1 subunit 1): part of, ISS

Identifier: GO:0099078
Parent terms: is a intracellular protein-containing complex
